RAD21 ECC-1 hg19
Homo sapiens, Enrichr library ENCODE TF ChIP-seq 2015

Set type: target genes near binding peaks of a transcription factor in ChIP experiments
Resource: http://genome.ucsc.edu/ENCODE/downloads.html

Genes (1070):
AGAP2-AS1, LGI4, CCDC149, PPP2CB, FBXO34, SCARNA20, DFFB, NCEH1, POLR1F, RGL2, BAZ2A, KATNBL1, MYCN, TEDC1, NAPA, TIPARP, PRRC2C, GAD1, ZDHHC1, HOOK2, ELF5, SARS2, IFT46, COL27A1, ABI1,
MRPL34, LNX1, CCDC83, CATSPERZ, UBE4B, BCL2L1, DOP1A, MTERF1, XTBD1, RIGI, ATP6V1G2, LOC730668, MAFB, PPARD, DCTPP1, PLK3, NHLRC1, TRIM5, NELFA, HTR1E, CARMIL2, ANKRD39, CITED4, YARS2, MCM10,
MUC1, AP5S1, BTBD17, SPG11, HSD17B6, SMCO4, CDH24, LOC284632, LAMC1, MIR1322, SLC9A7, ERLIN2, LAMC3, SDF2L1, LRRC4C, MAPKBP1, METTL5, FUCA1, IL1RAPL2, PHLDA1, JUN, CEMIP, RARS1, TMEM267, PCDHA13,
LYSMD3, THAP10, LOC389634, ZBBX, MGRN1, PCDHGB7, APBA2, BRF2, FAM184A, RTN4R, CST9, C6orf89, FLRT3, CCDC144BP, FGF19, C1orf52, MET, MYO1D, TRIM45, KLHDC8B, ZNF3, MED23, NPR1, TCAM1P, LOC100507501,
KCNF1, PDZD9, NME9, NDST3, SDK1, POU2F2, RNU4ATAC, EPHA1, SFRP4, NETO2, SRGAP1, STK17A, GDPD3, ZDHHC8BP, SLC37A4, DNM2, SUFU, PCDHGA9, TNS1, CD8A, FNDC5, APBB2, RPS29, FMNL3, CLDN1,
CALHM5, MC3R, DNAH7, SPTB, AP4B1, EMP1, MYLK4, HRK, IKZF2, TBX10, POP7, UPK2, ATP5MC2, C1QBP, MIR3654, IPO13, PCP4, MUCL1, ASNSD1, ADRA1B, LOC100505681, ABTB2, DGKA, TLR10, ABCC5,
GNAS, AMIGO2, OXTR, PLEKHG2, CHRNE, RBIS, SH3GL1, NXN, RERG, COL14A1, ESS2, RIN1, H2AZ2, LACTB2, FBXO16, TNFAIP3, PAFAH2, ATF7IP, KPTN, ARK2N, CEP85, MALL, CCNI2, TTC33, CD300LG,
C1RL, AGO2, CCDC124, NME1, BNIP1, SLC9A4, NEK1, CFAP126, LSM11, SOCS1, COL23A1, CSHL1, GLI1, RND2, MARCHF7, BDH2, PLXNB3, JADE1, UQCRQ, VNN3P, POLR3E, CCDC85A, ABR, MAML2, RASGEF1B,
CEBPD, DAGLA, USP2, LMTK2, RBM4B, PIK3IP1, DKK1, BTBD18, MRPL17, MT1DP, MYOM3, RPL39L, TEF, PLCB1, GPRC5B, MRPL38, ANXA2R, TRIB2, LOC643542, POLR3A, GRAMD1C, GPR160, MIR449C, NME1-NME2, LOC63930,
UNC13D, RPL27, SPATA2L, TLR6, LINC00518, UQCC2, DYRK2, LPIN3, MAFA, MIR759, CAPN1, KCNE1, TNNT2, SLC30A5, PCDHGA1, LKAAEAR1, HOXC10, COL8A2, TMEM31, PLEC, IMP3, MIR129-1, NDUFB7, ATAD2B, LOC100129196,
RAB5IF, REV1, DUSP13B, ATMIN, DHRS4L1, SRP9, ARPC3, PARM1, FCHO2, SORL1, CNEP1R1, NPR3, MIR601, MIRLET7I, SPEF2, VTA1, LOC100130855, TTC31, MON1A, LOC100507140, SLC25A1, KMO, GRK5, ANKRD10, STK38L,
LRRTM3, SAT1, BMF, SDC1, HCRTR1, MAN2A1, CARMIL1, PCDHB15, GIPC3, FAM89B, PIEZO1, BHLHE40, PCDHGB2, PIGC, RNF215, TRPV2, RPL18A, SLC60A2, PCNP, DDX20, LOC100128191, BCO2, BCL2L14, ADRM1, ZNF354A,
NHEJ1, NFATC4, SVIL, TBX6, TSEN54, PDE5A, FITM2, PEX5, LOC100132707, LOC400752, KIF20B, PCDHA11, TBX1, RBBP8NL, SSBP1, NCOA4, SOX9, MTF1, RUSC2, STX16-NPEPL1, ZNHIT2, DTL, HAUS7, AHCYL1, F13B,
POM121L2, WDR89, ADRA1D, PCDHGA10, LINC01621, MIR2861, RNF150, SECISBP2, EID2B, ELF3, PCDHA4, DTX4, RND3, PDS5B, ITGA3, AP4E1, MIR153-1, SLC29A3, LINC02870, CBLN2, EIF3F, B4GALT4, CENPL, MIR4787, HNRNPUL1,
NTRK2, KCNH4, HAS2, CUEDC1, SUDS3, PLK2, VEGFA, OLFML3, ADRB3, SOX13, DIAPH1, LOC283194, CCDC33, PCDH1, RDH5, MLF2, HAX1, SLC9C1, ZGPAT, UNC5CL, FNTB, MTMR4, SEMA6A, VWC2L, ZNF341,
TMEM106C, BCAS4, H2AC21, DIRAS2, RCOR2, DMTN, ALOXE3, CRKL, MYC, SLC39A14, PXN, TMCO6, CFAP52, SMIM5, TAB1, LOC730101, TCTN3, TPH2, CPS1-IT1, KRT80, PDS5A, RRP9, ARL4A, SH3GL3, ANXA2P2,
KLHDC9, LOC100506474, DSEL, EPB41L4B, AADAT, NEDD4L, NDUFAF4, FLJ45983, PSMD9, MIR4500HG, MB, TCF7L1, CAPRIN2, RHOQ, GPR156, SLC14A2, CSNK1A1, EEIG2, TLCD1, TGFA, SPTLC3, TOR2A, PCBD2, C1R, ZNF219,
GINM1, ATP7A, LOC400680, LOC286467, ANTXR1, TIMM44, POLI, EPHA6, NBN, PPM1F, RBM17, VWA2, TMC7, ZNF282, RPL10A, PCGEM1, TBC1D21, APOO, DDX47, ARHGEF12, LOC113230, HMGB3P1, DTWD2, ITGA6, EPHB1,
ARHGAP22, TNFRSF21, ZNF616, TGM2, ELK4, SMARCC2, CDK5RAP3, PCDHA8, HOXB5, MATN2, CATSPERG, DOCK3, ARHGEF16, MCIDAS, CTXN1, PINX1, TPGS1, PARL, NECAB2, BMP1, IL6R, MAP4K5, ABCA3, ESPL1, STK10,
GPR55, CEP104, CDS2, ATXN7L3B, GUCY2EP, MIR145, MIR3185, MIR614, POMK, WFDC10A, NUDT17, GSTA4, RSF1, MAP7, SYT17, ATN1, CATIP, ACSS2, NES, FRS3, LOC100506939, RGS20, SFR1, MIR3960, INKA2,
MIR100HG, SLC12A9, CIMIP5, NFKBIL1, XYLB, EFHD1, PRICKLE4, CASP10, DUSP23, NOP10, MYOF, LRRC49, MARCHF2, RPRM, ZNF833P, SCAF11, LOC100130987, ABCA17P, IVNS1ABP, ITLN2, CEMIP2, KIFC2, RUSC1-AS1, KIF27, SMIM29,
LOC100287177, LOC285375, C1orf220, NABP2, USP48, TPTE2P6, ZNF114, IL12A, ABCA15P, ECHDC2, UST, PPIB, COXFA4L3, APOL2, PLEKHJ1, GPRC5A, TTC19, SYS1-DBNDD2, APBA1, TEX55, LRIG2, ZSCAN25, PSMB4, PCDHGC3, DEF6,
SPOCD1, NR4A1, SCGB2A2, RGS9, CENPS-CORT, STIM1, DENR, KCTD6, SLC52A3, TSLIG3C, NPY1R, NANOS2, LMO1, GPR37L1, VPS18, HROB, LOC731223, TMEM51, IL20, DPH1, ERMN, DMAC2, IQCN, PSMC3IP, MRPL24,
CEP120, LYPD6, IFT22, PLCD3, NDUFAF6, KLHL22, MAPK14, FOXD2, CYP1B1, CA11, LINC02716, DARS2, PRICKLE1, HAS3, C1S, DDAH2, ECE2, VPS37D, LINC00574, CDK14, PRNT, AVPR1A, ULBP3, SCAI, MFSD6L,
RAD52, IFT38, DNAJB2, LOC100507043, COL13A1, PTPRE, DDX18, ZNF250, COMTD1, NECTIN2, NSG2, SLC61A1, PAK6, USB1, BEND6, FREM2, CCDC175, HINT3, PCDHB10, SLC18B1, USH1G, FGF18, NPDC1, BAIAP2L1, SNX18,
ENC1, PCDHGA11, WDR38, CILK1, CEP70, GRIN3B, TIPARP-AS1, DIPK1A, PERP, FAM50B, TPD52L1, ALKBH2, PRIMA1, LOC338588, MIR202, TMEM170A, TRAPPC5, IL1R2, MND1, ANXA5, PDK2, PDGFRL, PRPF18, PDRG1, UCHL3,
STYK1, CDKN2B, ANKRD2, TSHR, UMODL1-AS1, GLOD5, ESR1, TIMM22, SPART-AS1, COIL, GALK1, TAF1C, ARFGAP2, FGFBP2, MIR3189, PCDHB11, AAMDC, ASF1B, GPN3, GSS, BATF2, LOC100131060, ALCAM, LOC286186, RWDD3,
AP5B1, CAMLG, STX16, CDON, ANKRD31, MAP3K5, NUDT8, PTPRU, MYCL, EXOG, SLC26A6, EHD2, RRM2, SLC43A2, FAM151B, FKBP7, USO1, NDUFB6, DUSP11, HPD, LINC01465, MYO10, ASTL, KAT5, LOC644838,
SMAGP, RAVER2, USF2, POLR3B, ZNRF1, MIR3196, RCOR1, MIR4672, ITGB4, HSD3B7, TAFA2, GGT7, FRA10AC1, SCG2, TRPC4, SNHG11, TSPAN16, DLX3, CA2, RASD1, NOB1, LOC391322, DIP2B, KCNH1, ANKRD6,
FRMD3, LINC01600, FLJ33534, GH1, CFLAR-AS1, IGSF11, FLNB, ZNF843, GRPR, NUDT3, CHST7, C12orf42, MIR3131, FNDC3B, CDKL4, TINF2, OMA1, RNF43, RAD51D, TAF15, DLGAP1-AS1, UQCR11, LETMD1, LZIC, SORCS2,
ZPBP, C12orf57, CENPB, TNFAIP8L2-SCNM1, CSNK1G1, MIR1915HG, ALAD, CHD9, SULF2, LOC728084, TP53, RBMS3, RHOC, TTC21B, DIRC3, TRIB1, CRABP2, LHFPL7, MTNR1A, SF3A3, FDXACB1, ARHGAP27, SLC39A13, CFAP68, HOXA5,
LIX1, MIR1243, MGAT5B, SLC25A45, HERC5, MIR4323, GORASP2, CEP135, CLEC12B, CASKIN2, FMO4, SAA3P, PMPCB, TM7SF3, HSD17B14, MEST, LIMK2, INO80C, OTOP2, DEPTOR, NEURL3, SEMA3C, LOC100131138, CREB5, MARCHF5,
STAG1, MRPS12, CCN3, NFKB2, SELENOM, CT62, OPTN, ZNF442, ARHGAP42, CCDC110, SIRT5, C3orf49, LRP11, MAP2, LAMC2, SPATA41, LOC254100, C15orf40, CIB1, HIC1, ZC3H7B, ANKRD18A, FJX1, MIR4505, PPP1R3B,
RPS26, NPPC, TRAPPC3, SCN3A, YJU2, LINC00466, CFAP251, MMP17, PHKG1, ITGA1, ZNF25, RAB27A, BECN1, LINC00482, IRF2BPL, MOB3B, BRD4, U2AF2, ITGA10, ACBD4, LPCAT3, NCOR2, LPCAT4, XXYLT1, STAG2,
EPHB3, DENND1C, CHD1L, ARL2-SNX15, P4HTM, ACSM1, MAN2C1, DHX8, IGF2, CCDC178, PTK6, FSIP2, PPP5C, LTBP1, DUSP1, NPAT, PPRC1, PCDHGA6, SLC36A1, LOC100505622, IRGM, TBC1D4, THBS1, PITPNM1, GHR,
ROR1, ARL2, MRPL39, DNMT3A, LOC375295, FAM201A, GSE1, PIM1, TYSND1, RNF216P1, LOC100505658, F5, INTS7, ZNF251, EEF2K, CDK3, CNNM2, LOC284009, GDF15, LSM4, CENPS, SNORD124, LOC100506385, SPRY2, WNT7A,
FLVCR2, ASB6, CPEB3, ATP8B3, HDAC7, COX14, XKR9, ARMC12, SPAG1, DENND4B, NEK5, ATOSA, GNPTAB, SIK2, BICDL3P, TIMCC, SCRN2, GINS4, PARP3, ATM, UTP6, PSMD3, MYH7B, ZNF221, CACNA2D1,
LOC100132273, LOC284950, CPNE4, BCRP2, MIR130A, TREX1, CTSO, EID2, CD164, PELO, SLC39A8, METAP1, ALG10B, LOC284080, MEGF8, GATAD1, SELL, CDC73, CDK9, PIGO, FXYD7, HERC6, ARF5, LOC100507373, PCNA,
RAB8A, SGPL1, MED11, ATXN1, CLTB, FRS2, GMIP, B4GALNT1, C11orf86, PCDHB4, JAG1, LOC100505549, ALG10, LOC100505478, MOB3A, PHLPP1, LOC100652770, EDAR, DECR1, SIK3, REPS1, GRWD1, INKA1, SNRPE, CXorf58,
ZNF786, TIPE2, KHK, SPATA20, ELAPOR2, DHRS4, PINK1, ODAD1, IDE, SIPA1, IDH1, WNT1, FCHSD2, C3orf36, MEGF10, ERI1, TFE3, SLC25A51, CCND1, DCLRE1B, CLUL1, LOC440117, NEK7, SNORD139, FAM220A,
IZUMO4, TSC22D3, ERBB3, PPFIBP2, SF3A2, NDUFA6, PLPP3, KISS1R, CEBPB, CRYBB2P1, FEM1A, RAB13, SYS1, TMEM51-AS1, ZNRD2, KCNA2, IL6, UBE2L6, LRRC71, ATG16L1, STAM2, ATL1, CCDC142, LOC645431, FLJ40852,
MIR1915, CDC37, PRSS48, AP3M2, CCR1, MBD2, PLPP6, SLEAR, STARD10, COPZ1, VPS36, IGFBP4, LOC100499227, HNF1A-AS1, RHOF, ADRA2A, CHCHD10, RNF207, GASK1B, SCGB2A1, MORF4L2, HNRNPLL, POLR2D, ADAMTS17, RUFY4,
ADCK5, GAREM1, ANKRD17, GPX8, NRP2, ALDH7A1, EPB41L4A-DT, MAP6D1, SOCS2, MIR3663, PRDM1, RNF224, SLIT3, CLU, NR2F1-AS1, PPL, SCN2A, LOC285847, LOC100506866, SSBP2
